microRNA set: Cardiac muscle contraction
Species: Homo sapiens
Database: miEAA, KEGG mature

microRNAs (1071):
hsa-let-7a-5p, hsa-let-7b-5p, hsa-let-7c-3p, hsa-let-7c-5p, hsa-let-7d-5p, hsa-let-7e-5p, hsa-let-7f-5p, hsa-let-7g-5p, hsa-let-7i-5p, hsa-miR-1-3p, hsa-miR-100-5p, hsa-miR-101-3p, hsa-miR-103a-3p, hsa-miR-105-5p, hsa-miR-106a-5p, hsa-miR-106b-3p, hsa-miR-106b-5p, hsa-miR-10a-3p, hsa-miR-10a-5p, hsa-miR-10b-5p, hsa-miR-1180-3p, hsa-miR-1184, hsa-miR-1185-5p, hsa-miR-1197, hsa-miR-1200,
hsa-miR-1207-3p, hsa-miR-122-5p, hsa-miR-1225-3p, hsa-miR-1225-5p, hsa-miR-1226-3p, hsa-miR-1227-3p, hsa-miR-1228-3p, hsa-miR-1233-3p, hsa-miR-1233-5p, hsa-miR-1234-3p, hsa-miR-1237-3p, hsa-miR-124-3p, hsa-miR-1244, hsa-miR-1245a, hsa-miR-1245b-3p, hsa-miR-1247-3p, hsa-miR-1248, hsa-miR-1249-5p, hsa-miR-1250-3p, hsa-miR-1250-5p, hsa-miR-125a-3p, hsa-miR-125a-5p, hsa-miR-125b-5p, hsa-miR-1269a, hsa-miR-1269b,
hsa-miR-127-5p, hsa-miR-1270, hsa-miR-1272, hsa-miR-1273h-3p, hsa-miR-1273h-5p, hsa-miR-1276, hsa-miR-1279, hsa-miR-128-3p, hsa-miR-1281, hsa-miR-1285-3p, hsa-miR-1288-5p, hsa-miR-129-5p, hsa-miR-1290, hsa-miR-1292-3p, hsa-miR-1293, hsa-miR-1295b-5p, hsa-miR-1296-5p, hsa-miR-1297, hsa-miR-1299, hsa-miR-1301-3p, hsa-miR-1302, hsa-miR-1303, hsa-miR-1305, hsa-miR-130a-3p, hsa-miR-130a-5p,
hsa-miR-130b-3p, hsa-miR-130b-5p, hsa-miR-132-3p, hsa-miR-1321, hsa-miR-1322, hsa-miR-1324, hsa-miR-133a-3p, hsa-miR-133b, hsa-miR-134-3p, hsa-miR-134-5p, hsa-miR-1343-3p, hsa-miR-1343-5p, hsa-miR-135a-5p, hsa-miR-135b-5p, hsa-miR-136-5p, hsa-miR-137-3p, hsa-miR-138-1-3p, hsa-miR-139-3p, hsa-miR-139-5p, hsa-miR-140-5p, hsa-miR-141-3p, hsa-miR-142-3p, hsa-miR-142-5p, hsa-miR-143-3p, hsa-miR-143-5p,
hsa-miR-145-3p, hsa-miR-145-5p, hsa-miR-146a-3p, hsa-miR-146a-5p, hsa-miR-146b-3p, hsa-miR-146b-5p, hsa-miR-1470, hsa-miR-147a, hsa-miR-148a-3p, hsa-miR-148b-3p, hsa-miR-149-3p, hsa-miR-149-5p, hsa-miR-150-5p, hsa-miR-151a-5p, hsa-miR-153-5p, hsa-miR-155-3p, hsa-miR-155-5p, hsa-miR-1587, hsa-miR-15a-3p, hsa-miR-15a-5p, hsa-miR-15b-5p, hsa-miR-16-1-3p, hsa-miR-16-5p, hsa-miR-17-5p, hsa-miR-181a-2-3p,
hsa-miR-181c-3p, hsa-miR-182-5p, hsa-miR-1825, hsa-miR-1827, hsa-miR-183-5p, hsa-miR-185-3p, hsa-miR-185-5p, hsa-miR-186-3p, hsa-miR-186-5p, hsa-miR-18a-3p, hsa-miR-18a-5p, hsa-miR-18b-5p, hsa-miR-1908-5p, hsa-miR-190a-3p, hsa-miR-1910-3p, hsa-miR-1911-3p, hsa-miR-1912-3p, hsa-miR-1914-3p, hsa-miR-192-5p, hsa-miR-193b-3p, hsa-miR-193b-5p, hsa-miR-195-5p, hsa-miR-196a-3p, hsa-miR-196a-5p, hsa-miR-196b-5p,
hsa-miR-197-3p, hsa-miR-197-5p, hsa-miR-1976, hsa-miR-199a-5p, hsa-miR-199b-5p, hsa-miR-19a-3p, hsa-miR-19a-5p, hsa-miR-19b-1-5p, hsa-miR-19b-2-5p, hsa-miR-19b-3p, hsa-miR-200a-3p, hsa-miR-200b-3p, hsa-miR-200c-3p, hsa-miR-200c-5p, hsa-miR-202-3p, hsa-miR-203b-3p, hsa-miR-204-5p, hsa-miR-205-3p, hsa-miR-2052, hsa-miR-2053, hsa-miR-208a-3p, hsa-miR-208b-3p, hsa-miR-20a-3p, hsa-miR-20a-5p, hsa-miR-20b-3p,
hsa-miR-20b-5p, hsa-miR-21-5p, hsa-miR-211-5p, hsa-miR-2110, hsa-miR-2113, hsa-miR-2114-3p, hsa-miR-2117, hsa-miR-214-3p, hsa-miR-214-5p, hsa-miR-215-5p, hsa-miR-216b-3p, hsa-miR-216b-5p, hsa-miR-218-5p, hsa-miR-221-3p, hsa-miR-221-5p, hsa-miR-223-3p, hsa-miR-223-5p, hsa-miR-224-5p, hsa-miR-2278, hsa-miR-2392, hsa-miR-23a-3p, hsa-miR-23b-3p, hsa-miR-23c, hsa-miR-24-1-5p, hsa-miR-24-2-5p,
hsa-miR-24-3p, hsa-miR-2467-3p, hsa-miR-25-3p, hsa-miR-25-5p, hsa-miR-2682-5p, hsa-miR-26a-5p, hsa-miR-26b-3p, hsa-miR-26b-5p, hsa-miR-27b-5p, hsa-miR-28-3p, hsa-miR-28-5p, hsa-miR-296-3p, hsa-miR-298, hsa-miR-299-5p, hsa-miR-29a-3p, hsa-miR-29b-1-5p, hsa-miR-29b-2-5p, hsa-miR-29b-3p, hsa-miR-29c-3p, hsa-miR-300, hsa-miR-301a-3p, hsa-miR-301b-3p, hsa-miR-302a-3p, hsa-miR-302b-3p, hsa-miR-302b-5p,
hsa-miR-302c-3p, hsa-miR-302d-3p, hsa-miR-302d-5p, hsa-miR-302e, hsa-miR-3064-3p, hsa-miR-30a-5p, hsa-miR-30b-3p, hsa-miR-30b-5p, hsa-miR-30c-1-3p, hsa-miR-30c-2-3p, hsa-miR-30c-5p, hsa-miR-30d-5p, hsa-miR-30e-5p, hsa-miR-31-3p, hsa-miR-31-5p, hsa-miR-3118, hsa-miR-3119, hsa-miR-3120-3p, hsa-miR-3120-5p, hsa-miR-3122, hsa-miR-3124-3p, hsa-miR-3125, hsa-miR-3126-5p, hsa-miR-3132, hsa-miR-3133,
hsa-miR-3135a, hsa-miR-3137, hsa-miR-3140-5p, hsa-miR-3145-5p, hsa-miR-3146, hsa-miR-3147, hsa-miR-3148, hsa-miR-3150a-3p, hsa-miR-3150b-3p, hsa-miR-3151-5p, hsa-miR-3153, hsa-miR-3154, hsa-miR-3155a, hsa-miR-3155b, hsa-miR-3157-3p, hsa-miR-3160-3p, hsa-miR-3160-5p, hsa-miR-3161, hsa-miR-3163, hsa-miR-3167, hsa-miR-3170, hsa-miR-3171, hsa-miR-3173-3p, hsa-miR-3173-5p, hsa-miR-3174,
hsa-miR-3175, hsa-miR-3180, hsa-miR-3180-3p, hsa-miR-3182, hsa-miR-3184-5p, hsa-miR-3185, hsa-miR-3186-5p, hsa-miR-3187-3p, hsa-miR-3187-5p, hsa-miR-3188, hsa-miR-3190-5p, hsa-miR-3192-3p, hsa-miR-3196, hsa-miR-3197, hsa-miR-3199, hsa-miR-32-5p, hsa-miR-3202, hsa-miR-320a-3p, hsa-miR-320b, hsa-miR-320c, hsa-miR-323a-5p, hsa-miR-324-3p, hsa-miR-324-5p, hsa-miR-328-5p, hsa-miR-329-3p,
hsa-miR-329-5p, hsa-miR-330-3p, hsa-miR-331-3p, hsa-miR-335-3p, hsa-miR-335-5p, hsa-miR-339-5p, hsa-miR-33a-3p, hsa-miR-340-5p, hsa-miR-342-5p, hsa-miR-345-3p, hsa-miR-34a-5p, hsa-miR-34b-3p, hsa-miR-34b-5p, hsa-miR-3605-5p, hsa-miR-3606-3p, hsa-miR-3609, hsa-miR-361-5p, hsa-miR-3614-3p, hsa-miR-3614-5p, hsa-miR-3615, hsa-miR-3619-5p, hsa-miR-362-3p, hsa-miR-3620-5p, hsa-miR-3622a-3p, hsa-miR-3622a-5p,
hsa-miR-3622b-3p, hsa-miR-363-3p, hsa-miR-363-5p, hsa-miR-3650, hsa-miR-3658, hsa-miR-365a-5p, hsa-miR-365b-5p, hsa-miR-3663-5p, hsa-miR-3664-3p, hsa-miR-3665, hsa-miR-3666, hsa-miR-3667-5p, hsa-miR-367-3p, hsa-miR-3672, hsa-miR-3678-3p, hsa-miR-3679-3p, hsa-miR-3679-5p, hsa-miR-3682-3p, hsa-miR-3682-5p, hsa-miR-3685, hsa-miR-3686, hsa-miR-3689a-3p, hsa-miR-3689b-3p, hsa-miR-3689c, hsa-miR-3689d,
hsa-miR-369-3p, hsa-miR-3690, hsa-miR-3691-5p, hsa-miR-371a-5p, hsa-miR-371b-3p, hsa-miR-371b-5p, hsa-miR-372-3p, hsa-miR-372-5p, hsa-miR-373-3p, hsa-miR-373-5p, hsa-miR-374b-3p, hsa-miR-375-3p, hsa-miR-376b-5p, hsa-miR-376c-5p, hsa-miR-377-5p, hsa-miR-378a-3p, hsa-miR-378a-5p, hsa-miR-378b, hsa-miR-378c, hsa-miR-378d, hsa-miR-378e, hsa-miR-378f, hsa-miR-378g, hsa-miR-378h, hsa-miR-378i,
hsa-miR-379-3p, hsa-miR-381-3p, hsa-miR-382-3p, hsa-miR-383-3p, hsa-miR-383-5p, hsa-miR-384, hsa-miR-3911, hsa-miR-3913-3p, hsa-miR-3913-5p, hsa-miR-3916, hsa-miR-3919, hsa-miR-3924, hsa-miR-3926, hsa-miR-3927-3p, hsa-miR-3929, hsa-miR-3934-5p, hsa-miR-3938, hsa-miR-3941, hsa-miR-3942-5p, hsa-miR-3974, hsa-miR-3976, hsa-miR-3978, hsa-miR-409-3p, hsa-miR-410-3p, hsa-miR-411-3p,
hsa-miR-411-5p, hsa-miR-421, hsa-miR-422a, hsa-miR-423-3p, hsa-miR-423-5p, hsa-miR-424-5p, hsa-miR-425-5p, hsa-miR-4252, hsa-miR-4254, hsa-miR-4257, hsa-miR-4258, hsa-miR-4260, hsa-miR-4265, hsa-miR-4266, hsa-miR-4270, hsa-miR-4271, hsa-miR-4273, hsa-miR-4279, hsa-miR-4282, hsa-miR-4283, hsa-miR-4284, hsa-miR-4286, hsa-miR-429, hsa-miR-4294, hsa-miR-4295,
hsa-miR-4296, hsa-miR-4297, hsa-miR-4298, hsa-miR-4300, hsa-miR-4310, hsa-miR-4311, hsa-miR-4318, hsa-miR-4322, hsa-miR-4325, hsa-miR-4329, hsa-miR-433-3p, hsa-miR-4330, hsa-miR-4418, hsa-miR-4421, hsa-miR-4422, hsa-miR-4423-3p, hsa-miR-4424, hsa-miR-4425, hsa-miR-4426, hsa-miR-4428, hsa-miR-4432, hsa-miR-4433a-3p, hsa-miR-4433b-3p, hsa-miR-4434, hsa-miR-4435,
hsa-miR-4436b-3p, hsa-miR-4438, hsa-miR-4441, hsa-miR-4446-5p, hsa-miR-4450, hsa-miR-4451, hsa-miR-4452, hsa-miR-4453, hsa-miR-4455, hsa-miR-4458, hsa-miR-4463, hsa-miR-4465, hsa-miR-4466, hsa-miR-4469, hsa-miR-4473, hsa-miR-4474-3p, hsa-miR-4477b, hsa-miR-4478, hsa-miR-4483, hsa-miR-4484, hsa-miR-4487, hsa-miR-4489, hsa-miR-4492, hsa-miR-4493, hsa-miR-4495,
hsa-miR-4496, hsa-miR-4497, hsa-miR-4498, hsa-miR-449c-3p, hsa-miR-449c-5p, hsa-miR-4500, hsa-miR-4502, hsa-miR-4505, hsa-miR-4506, hsa-miR-4509, hsa-miR-450a-1-3p, hsa-miR-450a-2-3p, hsa-miR-450b-5p, hsa-miR-4510, hsa-miR-4511, hsa-miR-4514, hsa-miR-4515, hsa-miR-4516, hsa-miR-4524a-3p, hsa-miR-4524a-5p, hsa-miR-4524b-3p, hsa-miR-4524b-5p, hsa-miR-4527, hsa-miR-4529-3p, hsa-miR-4533,
hsa-miR-4537, hsa-miR-4538, hsa-miR-454-3p, hsa-miR-455-3p, hsa-miR-455-5p, hsa-miR-4632-5p, hsa-miR-4635, hsa-miR-4639-3p, hsa-miR-4641, hsa-miR-4642, hsa-miR-4647, hsa-miR-4648, hsa-miR-4649-3p, hsa-miR-4651, hsa-miR-4652-3p, hsa-miR-4654, hsa-miR-4656, hsa-miR-4659a-3p, hsa-miR-4659b-3p, hsa-miR-466, hsa-miR-4661-3p, hsa-miR-4662b, hsa-miR-4664-5p, hsa-miR-4665-3p, hsa-miR-4667-3p,
hsa-miR-4668-3p, hsa-miR-4668-5p, hsa-miR-4671-3p, hsa-miR-4672, hsa-miR-4675, hsa-miR-4676-5p, hsa-miR-4680-3p, hsa-miR-4680-5p, hsa-miR-4683, hsa-miR-4684-3p, hsa-miR-4684-5p, hsa-miR-4685-5p, hsa-miR-4687-5p, hsa-miR-4688, hsa-miR-4690-3p, hsa-miR-4690-5p, hsa-miR-4692, hsa-miR-4695-5p, hsa-miR-4696, hsa-miR-4697-3p, hsa-miR-4699-3p, hsa-miR-4699-5p, hsa-miR-4701-5p, hsa-miR-4703-3p, hsa-miR-4703-5p,
hsa-miR-4707-3p, hsa-miR-4707-5p, hsa-miR-4708-5p, hsa-miR-4710, hsa-miR-4714-3p, hsa-miR-4715-3p, hsa-miR-4716-5p, hsa-miR-4717-3p, hsa-miR-4717-5p, hsa-miR-4719, hsa-miR-4720-3p, hsa-miR-4720-5p, hsa-miR-4722-3p, hsa-miR-4722-5p, hsa-miR-4724-5p, hsa-miR-4725-3p, hsa-miR-4728-3p, hsa-miR-4728-5p, hsa-miR-4731-3p, hsa-miR-4731-5p, hsa-miR-4732-5p, hsa-miR-4733-3p, hsa-miR-4733-5p, hsa-miR-4735-5p, hsa-miR-4736,
hsa-miR-4739, hsa-miR-4741, hsa-miR-4742-3p, hsa-miR-4743-3p, hsa-miR-4744, hsa-miR-4746-3p, hsa-miR-4747-5p, hsa-miR-4749-3p, hsa-miR-4752, hsa-miR-4753-3p, hsa-miR-4755-3p, hsa-miR-4755-5p, hsa-miR-4756-3p, hsa-miR-4756-5p, hsa-miR-4760-3p, hsa-miR-4761-5p, hsa-miR-4762-3p, hsa-miR-4766-5p, hsa-miR-4768-3p, hsa-miR-4768-5p, hsa-miR-4769-5p, hsa-miR-4770, hsa-miR-4775, hsa-miR-4778-3p, hsa-miR-4778-5p,
hsa-miR-4779, hsa-miR-4780, hsa-miR-4781-3p, hsa-miR-4781-5p, hsa-miR-4784, hsa-miR-4786-3p, hsa-miR-4786-5p, hsa-miR-4789-3p, hsa-miR-4793-3p, hsa-miR-4793-5p, hsa-miR-4796-3p, hsa-miR-4799-3p, hsa-miR-4801, hsa-miR-483-5p, hsa-miR-484, hsa-miR-485-5p, hsa-miR-486-3p, hsa-miR-488-3p, hsa-miR-491-3p, hsa-miR-494-3p, hsa-miR-495-3p, hsa-miR-497-5p, hsa-miR-498-5p, hsa-miR-4999-5p, hsa-miR-499a-3p,
hsa-miR-499b-3p, hsa-miR-5000-5p, hsa-miR-5001-5p, hsa-miR-5003-3p, hsa-miR-5003-5p, hsa-miR-5004-5p, hsa-miR-5006-3p, hsa-miR-5008-5p, hsa-miR-5009-5p, hsa-miR-500a-5p, hsa-miR-500b-3p, hsa-miR-501-3p, hsa-miR-501-5p, hsa-miR-5010-3p, hsa-miR-5011-5p, hsa-miR-502-3p, hsa-miR-504-5p, hsa-miR-505-3p, hsa-miR-506-5p, hsa-miR-507, hsa-miR-508-5p, hsa-miR-5087, hsa-miR-5089-3p, hsa-miR-509-3-5p, hsa-miR-509-5p,
hsa-miR-510-5p, hsa-miR-5100, hsa-miR-511-3p, hsa-miR-512-3p, hsa-miR-512-5p, hsa-miR-513a-3p, hsa-miR-513b-3p, hsa-miR-513c-3p, hsa-miR-515-5p, hsa-miR-5186, hsa-miR-5189-5p, hsa-miR-518a-5p, hsa-miR-5193, hsa-miR-5194, hsa-miR-5195-3p, hsa-miR-5195-5p, hsa-miR-5196-3p, hsa-miR-5196-5p, hsa-miR-5197-3p, hsa-miR-519a-3p, hsa-miR-519b-3p, hsa-miR-519c-3p, hsa-miR-519d-3p, hsa-miR-519d-5p, hsa-miR-519e-5p,
hsa-miR-520a-3p, hsa-miR-520b-3p, hsa-miR-520c-3p, hsa-miR-520d-3p, hsa-miR-520d-5p, hsa-miR-520e-3p, hsa-miR-520g-3p, hsa-miR-520h, hsa-miR-524-5p, hsa-miR-526b-3p, hsa-miR-526b-5p, hsa-miR-527, hsa-miR-544b, hsa-miR-545-3p, hsa-miR-548a-3p, hsa-miR-548aa, hsa-miR-548ah-5p, hsa-miR-548ao-3p, hsa-miR-548ap-3p, hsa-miR-548ar-3p, hsa-miR-548as-3p, hsa-miR-548at-3p, hsa-miR-548au-3p, hsa-miR-548aw, hsa-miR-548ay-3p,
hsa-miR-548az-3p, hsa-miR-548b-3p, hsa-miR-548c-3p, hsa-miR-548e-3p, hsa-miR-548f-3p, hsa-miR-548g-3p, hsa-miR-548m, hsa-miR-548s, hsa-miR-548t-3p, hsa-miR-548u, hsa-miR-550a-3p, hsa-miR-550a-5p, hsa-miR-552-3p, hsa-miR-557, hsa-miR-5571-5p, hsa-miR-5572, hsa-miR-5579-3p, hsa-miR-5581-5p, hsa-miR-5582-3p, hsa-miR-5582-5p, hsa-miR-5585-3p, hsa-miR-5586-3p, hsa-miR-5588-5p, hsa-miR-5589-5p, hsa-miR-5590-3p,
hsa-miR-5591-5p, hsa-miR-561-5p, hsa-miR-562, hsa-miR-568, hsa-miR-5681a, hsa-miR-5685, hsa-miR-5688, hsa-miR-569, hsa-miR-5690, hsa-miR-5693, hsa-miR-5694, hsa-miR-5695, hsa-miR-5696, hsa-miR-5697, hsa-miR-5699-3p, hsa-miR-5699-5p, hsa-miR-570-3p, hsa-miR-5703, hsa-miR-5704, hsa-miR-574-5p, hsa-miR-575, hsa-miR-578, hsa-miR-5787, hsa-miR-579-3p, hsa-miR-580-5p,
hsa-miR-582-5p, hsa-miR-588, hsa-miR-590-3p, hsa-miR-590-5p, hsa-miR-593-3p, hsa-miR-599, hsa-miR-603, hsa-miR-605-3p, hsa-miR-6071, hsa-miR-6073, hsa-miR-6074, hsa-miR-6077, hsa-miR-6079, hsa-miR-608, hsa-miR-6081, hsa-miR-6084, hsa-miR-6086, hsa-miR-6088, hsa-miR-6089, hsa-miR-609, hsa-miR-612, hsa-miR-6124, hsa-miR-6126, hsa-miR-6127, hsa-miR-6128,
hsa-miR-6129, hsa-miR-6130, hsa-miR-6131, hsa-miR-6133, hsa-miR-6134, hsa-miR-615-3p, hsa-miR-616-5p, hsa-miR-6165, hsa-miR-620, hsa-miR-621, hsa-miR-623, hsa-miR-625-5p, hsa-miR-627-3p, hsa-miR-627-5p, hsa-miR-628-3p, hsa-miR-629-3p, hsa-miR-633, hsa-miR-640, hsa-miR-644a, hsa-miR-6499-3p, hsa-miR-6500-3p, hsa-miR-6501-3p, hsa-miR-6503-3p, hsa-miR-6503-5p, hsa-miR-6504-3p,
hsa-miR-651-3p, hsa-miR-651-5p, hsa-miR-6510-5p, hsa-miR-6511a-5p, hsa-miR-6512-3p, hsa-miR-6513-3p, hsa-miR-6513-5p, hsa-miR-6514-3p, hsa-miR-6516-3p, hsa-miR-6516-5p, hsa-miR-652-3p, hsa-miR-657, hsa-miR-658, hsa-miR-660-3p, hsa-miR-661, hsa-miR-664a-3p, hsa-miR-664b-3p, hsa-miR-665, hsa-miR-671-5p, hsa-miR-6715a-3p, hsa-miR-6715b-3p, hsa-miR-6720-5p, hsa-miR-6721-5p, hsa-miR-6722-5p, hsa-miR-6726-5p,
hsa-miR-6727-3p, hsa-miR-6729-3p, hsa-miR-6730-5p, hsa-miR-6731-5p, hsa-miR-6732-3p, hsa-miR-6732-5p, hsa-miR-6733-5p, hsa-miR-6734-5p, hsa-miR-6735-5p, hsa-miR-6737-5p, hsa-miR-6738-5p, hsa-miR-6739-5p, hsa-miR-6740-3p, hsa-miR-6740-5p, hsa-miR-6742-3p, hsa-miR-6745, hsa-miR-6746-5p, hsa-miR-6747-3p, hsa-miR-6747-5p, hsa-miR-6749-3p, hsa-miR-675-5p, hsa-miR-6752-3p, hsa-miR-6752-5p, hsa-miR-6753-3p, hsa-miR-6753-5p,
hsa-miR-6754-5p, hsa-miR-6755-5p, hsa-miR-6756-5p, hsa-miR-6757-3p, hsa-miR-6757-5p, hsa-miR-6758-3p, hsa-miR-6760-5p, hsa-miR-6761-3p, hsa-miR-6763-5p, hsa-miR-6765-3p, hsa-miR-6765-5p, hsa-miR-6766-3p, hsa-miR-6766-5p, hsa-miR-6768-5p, hsa-miR-6769a-3p, hsa-miR-6770-5p, hsa-miR-6771-3p, hsa-miR-6771-5p, hsa-miR-6772-5p, hsa-miR-6774-5p, hsa-miR-6776-5p, hsa-miR-6778-3p, hsa-miR-6778-5p, hsa-miR-6779-3p, hsa-miR-6779-5p,
hsa-miR-6780a-5p, hsa-miR-6780b-3p, hsa-miR-6780b-5p, hsa-miR-6783-3p, hsa-miR-6783-5p, hsa-miR-6785-5p, hsa-miR-6788-5p, hsa-miR-6790-3p, hsa-miR-6790-5p, hsa-miR-6791-5p, hsa-miR-6795-3p, hsa-miR-6795-5p, hsa-miR-6797-5p, hsa-miR-6799-3p, hsa-miR-6799-5p, hsa-miR-6801-5p, hsa-miR-6803-3p, hsa-miR-6804-5p, hsa-miR-6807-5p, hsa-miR-6808-5p, hsa-miR-6809-3p, hsa-miR-6810-5p, hsa-miR-6811-3p, hsa-miR-6812-5p, hsa-miR-6814-5p,
hsa-miR-6816-5p, hsa-miR-6817-3p, hsa-miR-6818-3p, hsa-miR-6819-5p, hsa-miR-6821-3p, hsa-miR-6822-3p, hsa-miR-6823-5p, hsa-miR-6825-3p, hsa-miR-6825-5p, hsa-miR-6826-3p, hsa-miR-6828-3p, hsa-miR-6828-5p, hsa-miR-6829-5p, hsa-miR-6831-3p, hsa-miR-6831-5p, hsa-miR-6832-3p, hsa-miR-6832-5p, hsa-miR-6833-3p, hsa-miR-6834-5p, hsa-miR-6835-3p, hsa-miR-6835-5p, hsa-miR-6837-5p, hsa-miR-6838-3p, hsa-miR-6838-5p, hsa-miR-6840-3p,
hsa-miR-6842-5p, hsa-miR-6843-3p, hsa-miR-6845-3p, hsa-miR-6846-3p, hsa-miR-6847-3p, hsa-miR-6847-5p, hsa-miR-6848-3p, hsa-miR-6849-3p, hsa-miR-6851-5p, hsa-miR-6852-5p, hsa-miR-6855-5p, hsa-miR-6857-5p, hsa-miR-6859-5p, hsa-miR-6860, hsa-miR-6861-5p, hsa-miR-6864-3p, hsa-miR-6865-3p, hsa-miR-6867-5p, hsa-miR-6868-3p, hsa-miR-6868-5p, hsa-miR-6869-5p, hsa-miR-6871-5p, hsa-miR-6873-3p, hsa-miR-6873-5p, hsa-miR-6874-5p,
hsa-miR-6875-3p, hsa-miR-6875-5p, hsa-miR-6878-5p, hsa-miR-6879-5p, hsa-miR-6880-5p, hsa-miR-6882-5p, hsa-miR-6883-5p, hsa-miR-6884-3p, hsa-miR-6884-5p, hsa-miR-6886-3p, hsa-miR-6887-3p, hsa-miR-6887-5p, hsa-miR-6888-3p, hsa-miR-6888-5p, hsa-miR-6890-5p, hsa-miR-6891-5p, hsa-miR-6893-5p, hsa-miR-6894-3p, hsa-miR-6894-5p, hsa-miR-6895-3p, hsa-miR-7-1-3p, hsa-miR-7-2-3p, hsa-miR-7-5p, hsa-miR-708-5p, hsa-miR-7106-3p,
hsa-miR-7106-5p, hsa-miR-7107-3p, hsa-miR-7107-5p, hsa-miR-7108-3p, hsa-miR-7109-3p, hsa-miR-7110-3p, hsa-miR-7110-5p, hsa-miR-7113-5p, hsa-miR-7151-3p, hsa-miR-7153-3p, hsa-miR-7154-3p, hsa-miR-7155-5p, hsa-miR-7156-3p, hsa-miR-7156-5p, hsa-miR-7157-5p, hsa-miR-7158-3p, hsa-miR-7159-5p, hsa-miR-7160-5p, hsa-miR-7161-5p, hsa-miR-7162-3p, hsa-miR-744-5p, hsa-miR-7515, hsa-miR-758-5p, hsa-miR-759, hsa-miR-760,
hsa-miR-761, hsa-miR-762, hsa-miR-764, hsa-miR-765, hsa-miR-766-3p, hsa-miR-766-5p, hsa-miR-767-5p, hsa-miR-769-5p, hsa-miR-7703, hsa-miR-7705, hsa-miR-7843-3p, hsa-miR-7843-5p, hsa-miR-7845-5p, hsa-miR-7847-3p, hsa-miR-7850-5p, hsa-miR-7853-5p, hsa-miR-7854-3p, hsa-miR-7855-5p, hsa-miR-7976, hsa-miR-7977, hsa-miR-802, hsa-miR-8052, hsa-miR-8055, hsa-miR-8056, hsa-miR-8057,
hsa-miR-8058, hsa-miR-8064, hsa-miR-8069, hsa-miR-8073, hsa-miR-8075, hsa-miR-8079, hsa-miR-8080, hsa-miR-8081, hsa-miR-8085, hsa-miR-8086, hsa-miR-8087, hsa-miR-8485, hsa-miR-873-3p, hsa-miR-874-3p, hsa-miR-874-5p, hsa-miR-875-3p, hsa-miR-876-3p, hsa-miR-876-5p, hsa-miR-877-3p, hsa-miR-887-5p, hsa-miR-890, hsa-miR-892a, hsa-miR-920, hsa-miR-921, hsa-miR-922,
hsa-miR-924, hsa-miR-92a-1-5p, hsa-miR-92a-3p, hsa-miR-92b-3p, hsa-miR-92b-5p, hsa-miR-93-3p, hsa-miR-93-5p, hsa-miR-935, hsa-miR-937-5p, hsa-miR-938, hsa-miR-939-3p, hsa-miR-939-5p, hsa-miR-940, hsa-miR-941, hsa-miR-942-5p, hsa-miR-944, hsa-miR-95-5p, hsa-miR-9500, hsa-miR-98-5p, hsa-miR-99a-5p, hsa-miR-99b-3p
